Organism: Homo sapiens
Source: GenCC gene-disease validity submissions

Genes (1):
- TP63 (tumor protein p63): moderate (autosomal dominant, Illumina) PMID:11462173 PMID:15736220

Disease: split hand-foot malformation 4
Identifier: MONDO:0011535
